# MBD1 (methyl-CpG binding domain protein 1)

Organism: Homo sapiens
Source: ChEA3 tissue library, urinary
Content: genes co-expressed with the factor in samples of this tissue

Co-expressed genes (300):
CXXC1, GRHL3, RALBP1, KHNYN, IGHVII-78-1, ESRP2, PPY2P, PRELID3BP1, PSCA, C1orf116, ACSL5, MGAT1, ADIRF, DGAT2, PHGR1, IGHV3-79, POF1B, RP1-127L4.10, ZBTB7C, SLC9A1, ARHGEF34P, TAS2R38, RP3-407E4.4, FRRS1, KRTAP4-1,
RP11-548K12.13, ADGRF4, CRH, GTPBP2, FMO9P, SLC9A2, PLEKHG5, SLC38A4, ZNF733P, TNK1, CNOT12, CLDN18, ITPKC, ATP8B1, SNX33, SNCG, OR7E121P, ARHGEF5, OR1Q1, INA, AP1B1P1, SLC38A2, SNAP91, ACSM6, MYO5B,
OR1J4, DHRS2, MAGEA9, PLA2G4E, SOWAHB, CYP4B1, PTK6, XXBAC-BPG248L24.10, LAD1, TAC3, DLG5, NIPAL4, AC096582.9, N4BP1, SSH3, WDR6, TACSTD2, RGL2, STK24, USP35, KRT20, STAT6, CYP2C18, GPR15LG, GNA15,
CTAGE4, TRBV6-9, S100A2, RAB27B, NPAS2, NHSL3, DUX4L37, HPGD, QSOX1, HSD17B11, ARL14, ARHGAP32, TNS4, GORASP1, FOXN4, ZNF862, MAOA, B3GNT3, IL20RA, FNDC11, CNKSR1, NCAPD2P1, TSPAN14, SPRED2, ATP11B,
ATXN1L, EXOC7, IL1A, CBLC, COX7B2, KLF5, WASF5P, CUL7, AC093162.5, FERMT1, SDC1, GRK2, MAGEA3, IRF6, DUX4L50, ARHGEF11, SDCBP2, PLD2, CYP4F22, ERBB3, DENND2D, SUN1, RP11-1030E3.2, CUL9, CYFIP1,
NBEAL2, PEX6, LSR, DDR1, GAB2, RELCH, CTD-3116E22.6, ACER2, GAREM1, PSD2, DEFB126, PLXNB1, OSBPL2, CDC42BPB, HS3ST5, MPZL2, CGN, ARRDC1, SDR42E1, MKNK2, ATF6B, RBM15B, KRT6A, CLMB, VIPR1,
TRAK1, STK32A, EHBP1L1, TOX3, CDH1, SERPINB5, PERP, TMEM198B, PWWP2B, VSIG2, RP11-294C11.3, ELOVL1, ESRP1, RP11-710E1.1, EHF, DUOXA1, FHIP2B, SEMA3F, WASF2, BCKDHB, EFNB1, RNF128, HECA, GJB6, MMRN2,
TRERF1, VPS4B, IFNLR1, SLC39A6, MLLT6, PPL, NT5C2, CTDP1, EVPL, RHOU, KRT37, RP11-550F7.1, TMBIM1, AC171558.3, BCL6, JUP, CTTN, MUS81, ZBTB17, BICDL2, RP11-2C24.9, PPP1R13L, KMT2B, SEC16A, ZBTB4,
SLC35E2B, PNLIPRP3, ADAM8, SPTSSB, RAB15, S100A11, NISCH, PTPN23, LYPD6B, HDAC7, DVL3, TYK2, CCNG2, INF2, CIC, ALOXE3, SNX19, ZNF217, EPG5, RAB5B, SLC38A1, FAM53B, ABCD3, CAPN14, PM20D1,
PPP1R3C, RP3-323B6.1, MAGEC1, TP63, SKIC2, DAPP1, LEMD2, VCX, SLC20A2, LRRC1, VAV2, BTBD16, CBY2, SIGLEC28P, HAS3, ATRN, MCCC1, RP11-810K23.10, SCAP, RP11-141C7.3, RP11-294C11.11, NIBAN2, FOSL2, ZNF436, SPRR1A,
PRSS3P2, FCHSD1, PPP4R1, TEAD3, CTIF, CEP170B, NECTIN4, SPINT1, OR10H5, RP11-294C11.10, UBE3B, TUFT1, TPBG, CC2D1B, JMJD7-PLA2G4B, COQ8B, ATP13A2, SCD, WSCD2, MMP15, CCDC9B, POGK, IGHV3-33-2, IRS1, TMEM154,
GJB2, MEX3C, S100A14, VCX3B, ARHGEF18, EPS8L1, OR4Q1P, STK35, DIDO1, HMGCS2, PHRF1, AC008155.2, NANOGP7, ACAP3, KDM2A, PLCD1, SH3GLB2, AP1G2, MYCL, FYCO1, SH3TC2, AC171558.1, MAGEA6, TRIM35, HTR7
